Organism: Homo sapiens
Source: Harmonizome dataset COMPARTMENTS Curated Protein Localization Evidence Scores
Set type: cellular component
Association: protein-cellular component associations by integrating evidence from manual literature curation
Measurement: association by literature curation

Genes (34):
RAB35, UNC119, CD34, KRR1, SNRNP25, ESRRA, SRP14, THAP11, CDC7, ZBTB18, RAB11FIP3, SIN3A, PRKCI, THOC1, RBM44, RFXANK, JADE1, XPA, BCL3, TDP2, CDCA8, KLK6, TEX14, SRA1, EEF1G,
MUS81, NEK2, AURKB, PCIF1, ETS1, IQCB1, KIF23, PCNT, CEP55

Set: intercellular bridge
A direct connection between the cytoplasm of two cells that is formed following the completion of cleavage furrow ingression during cell division. They are usually present only briefly prior to completion of cytokinesis. However, in some cases, such as the bridges between germ cells during their development, they become stabilised. (Gene Ontology, GO_0045171)
